Compound: GW305178X
Species: Homo sapiens
Database: DSigDB
Evidence: kinase inhibitor profiling, GSK panel

Targets (12):
- PDGFRA (platelet derived growth factor receptor alpha): 7.69% of control activity at 1uM; 7.6% of control activity at 1uM
- STK4 (serine/threonine kinase 4): 10.52% of control activity at 1uM
- STK3 (serine/threonine kinase 3): 11.72% of control activity at 1uM
- KDR (kinase insert domain receptor): 11.36% of control activity at 1uM
- AURKA (aurora kinase A): 8.22% of control activity at 1uM
- KIT (KIT proto-oncogene, receptor tyrosine kinase): 9.33% of control activity at 1uM
- FLT4 (fms related receptor tyrosine kinase 4): 14.04% of control activity at 1uM
- AURKC (aurora kinase C): 8.06% of control activity at 1uM
- NUAK1 (NUAK family kinase 1): 14.63% of control activity at 1uM
- CDK3 (cyclin dependent kinase 3): 0.79% of control activity at 1uM
- MELK (maternal embryonic leucine zipper kinase): 6.58% of control activity at 1uM
- CDK2 (cyclin dependent kinase 2): 6.62% of control activity at 0.1uM; 13.41% of control activity at 1uM
